Organism: Homo sapiens
Source: Human Protein Atlas

Genes (59):
- PAK2 (p21 (RAC1) activated kinase 2)
- SOCS7 (suppressor of cytokine signaling 7)
- OSM (oncostatin M)
- GAP43
- OSGIN1
- SOCS3 (suppressor of cytokine signaling 3)
- IGFBP2
- MORF4L2 (mortality factor 4 like 2)
- IGSF11 (immunoglobulin superfamily member 11)
- TSG101 (tumor susceptibility 101)
- TSPYL5 (TSPY like 5)
- RUVBL2 (RuvB like AAA ATPase 2)
- CISH (cytokine inducible SH2 containing protein)
- DAB2IP (DAB2 interacting protein)
- GAS6
- FAM107A (family with sequence similarity 107 member A)
- NDN (necdin, MAGE family member)
- CSPG5 (chondroitin sulfate proteoglycan 5)
- YEATS4 (YEATS domain containing 4)
- BRMS1L (BRMS1 like transcriptional repressor)
- KAT5 (lysine acetyltransferase 5)
- HEPACAM (hepatic and glial cell adhesion molecule)
- ING3
- KCTD21 (potassium channel tetramerization domain containing 21)
- OGFR
- DMAP1 (DNA methyltransferase 1 associated protein 1)
- SOCS1 (suppressor of cytokine signaling 1)
- SOCS4 (suppressor of cytokine signaling 4)
- E4F1 (E4F transcription factor 1)
- KCTD6 (potassium channel tetramerization domain containing 6)
- ZMAT3 (zinc finger matrin-type 3)
- CCDC85B (coiled-coil domain containing 85B)
- EPC1 (enhancer of polycomb 1)
- SOCS2 (suppressor of cytokine signaling 2)
- RACK1 (receptor for activated C kinase 1)
- CAPRIN2 (caprin family member 2)
- SOCS5 (suppressor of cytokine signaling 5)
- MCTS1 (MCTS1 re-initiation and release factor)
- HMGA2 (high mobility group AT-hook 2)
- CREG1 (cellular repressor of E1A stimulated genes 1)
- ACTL6A (actin like 6A)
- IFNG (interferon gamma)
- ENOX2 (ecto-NOX disulfide-thiol exchanger 2)
- RUVBL1 (RuvB like AAA ATPase 1)
- TMEM8B (transmembrane protein 8B)
- NEDD9 (neural precursor cell expressed, developmentally down-regulated 9)
- MORF4L1 (mortality factor 4 like 1)
- SHC1 (SHC adaptor protein 1)
- TGFBR2
- PRAME (PRAME nuclear receptor transcriptional regulator)
- UBE2E3 (ubiquitin conjugating enzyme E2 E3)
- BRD8 (bromodomain containing 8)
- KCTD11 (potassium channel tetramerization domain containing 11)
- SOCS6 (suppressor of cytokine signaling 6)
- TGFBR1
- NSMCE3 (NSE3 component of SMC5/6 complex)
- ING2
- ARMC10 (armadillo repeat containing 10)
- MRGBP (MRG domain binding protein)

Gene class: Growth regulation
